microbody membrane
Homo sapiens, Harmonizome dataset COMPARTMENTS Text-mining Protein Localization Evidence Scores

The lipid bilayer surrounding a microbody. (Gene Ontology, GO_0031903)

Set type: cellular component
Association: protein-cellular component associations from automated text-mining of biomedical literature
Measurement: association by text-mining

Genes (102):
- SLC25A17 (solute carrier family 25 member 17)
- PEX14 (peroxisomal biogenesis factor 14)
- ABCD1 (ATP binding cassette subfamily D member 1)
- PEX16 (peroxisomal biogenesis factor 16)
- PEX3 (peroxisomal biogenesis factor 3)
- PEX19 (peroxisomal biogenesis factor 19)
- ABCD3 (ATP binding cassette subfamily D member 3)
- ABCD2 (ATP binding cassette subfamily D member 2)
- PEX26 (peroxisomal biogenesis factor 26)
- CAT (catalase)
- PEX1 (peroxisomal biogenesis factor 1)
- PEX6 (peroxisomal biogenesis factor 6)
- PEX5 (peroxisomal biogenesis factor 5)
- PEX2 (peroxisomal biogenesis factor 2)
- GNPAT (glyceronephosphate O-acyltransferase)
- PEX11B (peroxisomal biogenesis factor 11 beta)
- PEX13 (peroxisomal biogenesis factor 13)
- PEX10 (peroxisomal biogenesis factor 10)
- PGAM5 (PGAM family member 5, mitochondrial serine/threonine protein phosphatase)
- MPV17L (MPV17 mitochondrial inner membrane protein like)
- PXMP4 (peroxisomal membrane protein 4)
- MOCS2 (molybdenum cofactor synthesis 2)
- ELOVL1 (ELOVL fatty acid elongase 1)
- DAO (D-amino acid oxidase)
- PEX12 (peroxisomal biogenesis factor 12)
- PEX5L (peroxisomal biogenesis factor 5 like)
- SLC27A2 (solute carrier family 27 member 2)
- MFF (mitochondrial fission factor)
- UBE2H (ubiquitin conjugating enzyme E2 H)
- PRDX5 (peroxiredoxin 5)
- DNM1L (dynamin 1L)
- ACBD5 (acyl-CoA binding domain containing 5)
- HAO1 (hydroxyacid oxidase 1)
- HAO2 (hydroxyacid oxidase 2)
- UBE2D2 (ubiquitin conjugating enzyme E2 D2)
- MPV17 (mitochondrial inner membrane protein MPV17)
- SCP2 (sterol carrier protein 2)
- ABCD4 (ATP binding cassette subfamily D member 4)
- SEC16B (SEC16 homolog B, endoplasmic reticulum export factor)
- TTC4 (tetratricopeptide repeat domain 4)
- ACOX1 (acyl-CoA oxidase 1)
- DET1 (DET1 partner of COP1 E3 ubiquitin ligase)
- MDH2 (malate dehydrogenase 2)
- MDH1 (malate dehydrogenase 1)
- LONP2 (lon peptidase 2, peroxisomal)
- ACOT12 (acyl-CoA thioesterase 12)
- A4GALT (alpha 1,4-galactosyltransferase (P1PK blood group))
- ALDH3A2 (aldehyde dehydrogenase 3 family member A2)
- HACL1 (2-hydroxyacyl-CoA lyase 1)
- DNAJC7 (DnaJ heat shock protein family (Hsp40) member C7)
- RBKS (ribokinase)
- SLC38A4 (solute carrier family 38 member 4)
- AGXT (alanine--glyoxylate aminotransferase)
- IDH2 (isocitrate dehydrogenase (NADP(+)) 2)
- ALLC (allantoicase)
- TNNT3 (troponin T3, fast skeletal type)
- PEX7 (peroxisomal biogenesis factor 7)
- CYB5A (cytochrome b5 type A)
- GPX3 (glutathione peroxidase 3)
- PPARA (peroxisome proliferator activated receptor alpha)
- DECR1 (2,4-dienoyl-CoA reductase 1)
- SEC16A (SEC16 homolog A, endoplasmic reticulum export factor)
- ACAA1 (acetyl-CoA acyltransferase 1)
- BAAT (bile acid-CoA:amino acid N-acyltransferase)
- SZRD1 (SUZ RNA binding domain containing 1)
- MBOAT2 (membrane bound glycerophospholipid O-acyltransferase 2)
- SRA1 (steroid receptor RNA activator 1)
- SRP54 (signal recognition particle 54)
- GPLD1 (glycosylphosphatidylinositol specific phospholipase D1)
- SLC27A4 (solute carrier family 27 member 4)
- RAB18 (RAB18, member RAS oncogene family)
- SOD2 (superoxide dismutase 2)
- SLC6A1 (solute carrier family 6 member 1)
- SRI (sorcin)
- CCDC62 (coiled-coil domain containing 62)
- GSR (glutathione-disulfide reductase)
- FIS1 (fission, mitochondrial 1)
- CRAT (carnitine O-acetyltransferase)
- HHAT (hedgehog acyltransferase)
- MGST1 (microsomal glutathione S-transferase 1)
- DNM1 (dynamin 1)
- STIP1 (stress induced phosphoprotein 1)
- UBE2S (ubiquitin conjugating enzyme E2 S)
- GET4 (guided entry of tail-anchored proteins factor 4)
- ACAA2 (acetyl-CoA acyltransferase 2)
- SEC61A1 (SEC61 translocon subunit alpha 1)
- SSH1 (slingshot protein phosphatase 1)
- GDA (guanine deaminase)
- SLC16A1 (solute carrier family 16 member 1)
- NBR1 (NBR1 autophagy cargo receptor)
- KLK15 (kallikrein related peptidase 15)
- KLRB1 (killer cell lectin like receptor B1)
- RPL3 (ribosomal protein L3)
- SLC16A7 (solute carrier family 16 member 7)
- HADH (hydroxyacyl-CoA dehydrogenase)
- SDHB (succinate dehydrogenase complex iron sulfur subunit B)
- GAPDH (glyceraldehyde-3-phosphate dehydrogenase)
- MGAT4C (MGAT4 family member C)
- MGAM (maltase-glucoamylase)
- TXNDC9 (thioredoxin domain containing 9)
- CS (citrate synthase)
- PLA2G1B (phospholipase A2 group IB)
